# MAP7

Organism: Homo sapiens
Source: miEAA, miRTarBase mature

microRNAs (56):
- hsa-miR-371b-5p
- hsa-let-7b-5p
- hsa-miR-3666
- hsa-miR-548p
- hsa-miR-513c-3p
- hsa-miR-218-1-3p
- hsa-miR-3664-3p
- hsa-let-7a-2-3p
- hsa-miR-19b-3p
- hsa-miR-130b-3p
- hsa-miR-4772-3p
- hsa-miR-4436b-5p
- hsa-miR-3613-3p
- hsa-miR-6866-5p
- hsa-miR-493-5p
- hsa-miR-5692a
- hsa-miR-513a-3p
- hsa-miR-16-5p
- hsa-miR-519b-3p
- hsa-miR-20a-5p
- hsa-miR-4793-5p
- hsa-miR-301a-3p
- hsa-miR-4638-5p
- hsa-miR-4284
- hsa-miR-659-3p
- hsa-miR-17-5p
- hsa-miR-519a-3p
- hsa-miR-4766-3p
- hsa-miR-6741-3p
- hsa-miR-373-5p
- hsa-miR-205-3p
- hsa-miR-1266-5p
- hsa-miR-1307-3p
- hsa-miR-93-5p
- hsa-miR-106a-5p
- hsa-miR-3606-3p
- hsa-miR-616-5p
- hsa-miR-20b-5p
- hsa-miR-519c-3p
- hsa-miR-372-5p
- hsa-miR-519d-3p
- hsa-miR-9-5p
- hsa-miR-1304-3p
- hsa-miR-3646
- hsa-let-7c-3p
- hsa-miR-6890-3p
- hsa-miR-526b-3p
- hsa-miR-454-3p
- hsa-let-7g-3p
- hsa-miR-130a-3p
- hsa-miR-4295
- hsa-miR-106b-5p
- hsa-miR-6758-3p
- hsa-miR-371a-5p
- hsa-miR-301b-3p
- hsa-miR-4518
